Ralstonia pickettii: curated Gene Ontology annotations
Source: UniProt-GOA
Evidence codes: IDA direct assay

lyase activity (molecular function, GO:0016829)
- psdht (Phenylserine dehydratase): enables, IDA PMID:12596884
